# RP11-685M7.5

Organism: Homo sapiens
Source: miEAA, NPInter mature

microRNAs (4):
hsa-miR-190a-5p, hsa-miR-190b-5p, hsa-miR-31-5p, hsa-miR-340-5p
